androgen receptor signaling pathway (GO:0030521)
Homo sapiens, miEAA, GO Annotations indirect mature

microRNAs (526):
hsa-miR-5196-5p, hsa-let-7g-3p, hsa-miR-1264, hsa-miR-3170, hsa-miR-627-5p, hsa-miR-4518, hsa-miR-3613-3p, hsa-miR-3150b-3p, hsa-let-7c-3p, hsa-miR-5010-5p, hsa-miR-1233-5p, hsa-miR-155-5p, hsa-miR-4433a-5p, hsa-miR-498-5p, hsa-miR-6756-3p, hsa-miR-6810-5p, hsa-miR-6741-3p, hsa-miR-4726-3p, hsa-miR-147a, hsa-miR-106a-5p, hsa-miR-769-5p, hsa-miR-637, hsa-miR-651-3p, hsa-miR-539-3p, hsa-miR-3618,
hsa-miR-4524b-3p, hsa-miR-130b-3p, hsa-miR-1266-5p, hsa-miR-19b-1-5p, hsa-miR-504-3p, hsa-miR-1276, hsa-miR-6832-5p, hsa-miR-3652, hsa-miR-3155a, hsa-miR-1910-3p, hsa-miR-6088, hsa-miR-511-5p, hsa-miR-18b-3p, hsa-miR-205-5p, hsa-miR-4303, hsa-miR-330-5p, hsa-miR-8089, hsa-miR-5692b, hsa-miR-2467-3p, hsa-miR-519d-3p, hsa-miR-1-3p, hsa-miR-3927-3p, hsa-miR-3664-3p, hsa-miR-5190, hsa-miR-3160-5p,
hsa-miR-6715a-3p, hsa-miR-6085, hsa-miR-607, hsa-miR-585-3p, hsa-miR-3183, hsa-miR-4675, hsa-miR-205-3p, hsa-miR-603, hsa-miR-4735-5p, hsa-miR-374a-5p, hsa-miR-6867-3p, hsa-miR-526b-3p, hsa-miR-541-5p, hsa-miR-6786-3p, hsa-miR-8068, hsa-miR-30c-5p, hsa-miR-185-5p, hsa-miR-297, hsa-miR-143-5p, hsa-miR-6818-5p, hsa-miR-6849-3p, hsa-miR-6812-3p, hsa-miR-552-3p, hsa-miR-6873-5p, hsa-miR-6734-3p,
hsa-miR-1253, hsa-miR-28-5p, hsa-miR-6873-3p, hsa-miR-7113-3p, hsa-miR-1268a, hsa-miR-4761-3p, hsa-miR-451a, hsa-miR-6720-3p, hsa-miR-4480, hsa-miR-488-5p, hsa-miR-1275, hsa-miR-6730-5p, hsa-miR-3616-3p, hsa-let-7e-5p, hsa-miR-3616-5p, hsa-miR-8064, hsa-miR-203a-3p, hsa-miR-4469, hsa-miR-650, hsa-miR-491-5p, hsa-miR-6511a-5p, hsa-miR-6859-3p, hsa-miR-216b-3p, hsa-miR-4287, hsa-miR-377-3p,
hsa-miR-1255a, hsa-miR-5693, hsa-miR-324-3p, hsa-miR-5010-3p, hsa-miR-5681a, hsa-miR-6830-3p, hsa-miR-5590-3p, hsa-miR-5692a, hsa-miR-6733-5p, hsa-miR-371b-3p, hsa-miR-301b-3p, hsa-miR-3153, hsa-miR-145-5p, hsa-miR-340-5p, hsa-miR-6773-3p, hsa-miR-4656, hsa-miR-193b-3p, hsa-miR-296-3p, hsa-miR-19b-3p, hsa-miR-7114-5p, hsa-miR-3646, hsa-miR-1277-5p, hsa-miR-6772-5p, hsa-miR-4769-5p, hsa-miR-6878-5p,
hsa-miR-3678-3p, hsa-miR-3657, hsa-miR-519b-3p, hsa-miR-548ah-5p, hsa-miR-6770-5p, hsa-miR-378b, hsa-miR-6788-5p, hsa-miR-877-3p, hsa-miR-6870-5p, hsa-miR-181a-2-3p, hsa-miR-1911-3p, hsa-miR-6875-5p, hsa-miR-432-3p, hsa-miR-185-3p, hsa-miR-29b-2-5p, hsa-miR-30e-5p, hsa-miR-93-5p, hsa-miR-6862-5p, hsa-miR-8052, hsa-miR-488-3p, hsa-miR-6512-5p, hsa-miR-4438, hsa-miR-5690, hsa-miR-5698, hsa-miR-3150a-3p,
hsa-miR-513a-5p, hsa-miR-3177-5p, hsa-miR-19b-2-5p, hsa-miR-1206, hsa-miR-4632-5p, hsa-miR-485-3p, hsa-miR-1266-3p, hsa-miR-876-3p, hsa-miR-4643, hsa-miR-4725-3p, hsa-miR-6888-5p, hsa-miR-499a-3p, hsa-miR-19a-5p, hsa-miR-7113-5p, hsa-miR-499b-3p, hsa-miR-3927-5p, hsa-miR-124-3p, hsa-miR-4755-3p, hsa-miR-4301, hsa-miR-4665-5p, hsa-miR-3173-3p, hsa-miR-6739-5p, hsa-miR-7111-3p, hsa-miR-192-5p, hsa-miR-520d-5p,
hsa-miR-6809-3p, hsa-miR-511-3p, hsa-miR-181b-3p, hsa-miR-766-3p, hsa-miR-548z, hsa-miR-101-3p, hsa-miR-27b-3p, hsa-miR-424-5p, hsa-miR-6846-3p, hsa-miR-6858-5p, hsa-miR-32-5p, hsa-miR-3190-3p, hsa-miR-4750-3p, hsa-miR-7854-3p, hsa-miR-92a-3p, hsa-miR-3133, hsa-miR-381-3p, hsa-miR-6715b-3p, hsa-miR-1301-3p, hsa-miR-142-3p, hsa-miR-4796-3p, hsa-miR-3157-5p, hsa-miR-4691-3p, hsa-miR-378a-3p, hsa-miR-4525,
hsa-miR-548aq-3p, hsa-miR-891a-3p, hsa-miR-98-5p, hsa-miR-548j-3p, hsa-miR-6857-5p, hsa-miR-4261, hsa-miR-4430, hsa-miR-365b-5p, hsa-miR-2110, hsa-miR-320a-3p, hsa-miR-30c-2-3p, hsa-miR-4747-5p, hsa-miR-561-5p, hsa-miR-5586-3p, hsa-miR-200a-5p, hsa-miR-410-3p, hsa-miR-5193, hsa-miR-3129-3p, hsa-miR-2115-3p, hsa-miR-524-5p, hsa-miR-4708-5p, hsa-miR-4778-3p, hsa-miR-4723-5p, hsa-miR-302b-5p, hsa-miR-218-5p,
hsa-miR-548h-3p, hsa-miR-4286, hsa-miR-190a-3p, hsa-miR-6499-3p, hsa-miR-561-3p, hsa-miR-544b, hsa-miR-25-3p, hsa-miR-4294, hsa-miR-3159, hsa-miR-6871-5p, hsa-miR-361-5p, hsa-miR-3606-5p, hsa-miR-4667-3p, hsa-miR-580-3p, hsa-miR-20b-5p, hsa-miR-449b-3p, hsa-miR-4514, hsa-miR-628-5p, hsa-miR-200b-5p, hsa-miR-6720-5p, hsa-miR-4311, hsa-miR-7973, hsa-miR-132-3p, hsa-miR-6872-3p, hsa-miR-4722-3p,
hsa-miR-5000-5p, hsa-miR-448, hsa-miR-6831-5p, hsa-miR-660-3p, hsa-miR-548ah-3p, hsa-miR-1914-5p, hsa-miR-219a-1-3p, hsa-miR-4768-3p, hsa-miR-378c, hsa-miR-8485, hsa-miR-196a-3p, hsa-miR-92b-3p, hsa-miR-6757-5p, hsa-miR-6735-5p, hsa-miR-4723-3p, hsa-miR-548aj-3p, hsa-miR-4795-5p, hsa-miR-6780b-5p, hsa-miR-4667-5p, hsa-miR-1185-2-3p, hsa-miR-1180-5p, hsa-miR-6879-5p, hsa-miR-106b-5p, hsa-miR-7162-3p, hsa-miR-493-5p,
hsa-miR-4642, hsa-miR-31-5p, hsa-miR-32-3p, hsa-miR-662, hsa-miR-6869-5p, hsa-miR-6867-5p, hsa-miR-4784, hsa-miR-3688-5p, hsa-miR-6798-5p, hsa-miR-215-5p, hsa-miR-195-3p, hsa-miR-197-3p, hsa-miR-193b-5p, hsa-miR-18a-5p, hsa-miR-362-5p, hsa-miR-4433a-3p, hsa-miR-3666, hsa-miR-3529-3p, hsa-miR-1273h-3p, hsa-miR-2681-5p, hsa-miR-338-5p, hsa-miR-567, hsa-miR-4649-3p, hsa-miR-301a-3p, hsa-miR-3680-3p,
hsa-miR-5581-5p, hsa-miR-519c-3p, hsa-miR-4763-5p, hsa-miR-874-5p, hsa-miR-4313, hsa-miR-4252, hsa-miR-4652-3p, hsa-miR-3202, hsa-miR-30b-5p, hsa-miR-4253, hsa-miR-557, hsa-miR-329-3p, hsa-miR-4306, hsa-miR-4700-5p, hsa-miR-214-3p, hsa-miR-583, hsa-miR-6808-3p, hsa-miR-615-3p, hsa-miR-6134, hsa-miR-4692, hsa-miR-19a-3p, hsa-miR-4436b-3p, hsa-miR-625-5p, hsa-miR-4703-3p, hsa-miR-23a-3p,
hsa-miR-6769b-3p, hsa-miR-3909, hsa-miR-216b-5p, hsa-miR-6753-5p, hsa-miR-1229-3p, hsa-miR-3614-3p, hsa-miR-450b-5p, hsa-miR-222-3p, hsa-let-7b-5p, hsa-miR-369-3p, hsa-miR-4715-3p, hsa-miR-4533, hsa-miR-4693-3p, hsa-miR-130a-3p, hsa-miR-8069, hsa-miR-668-3p, hsa-miR-584-5p, hsa-miR-365a-5p, hsa-miR-21-5p, hsa-miR-143-3p, hsa-miR-221-3p, hsa-miR-1200, hsa-miR-6852-3p, hsa-miR-199a-3p, hsa-miR-9500,
hsa-miR-1249-5p, hsa-miR-331-3p, hsa-miR-7161-3p, hsa-miR-92a-2-5p, hsa-miR-181d-5p, hsa-miR-8085, hsa-miR-1268b, hsa-miR-6755-3p, hsa-miR-1470, hsa-miR-326, hsa-miR-302d-5p, hsa-miR-127-5p, hsa-miR-6791-3p, hsa-miR-6727-3p, hsa-miR-129-5p, hsa-miR-5692c, hsa-miR-6797-5p, hsa-miR-9-3p, hsa-miR-4741, hsa-miR-335-5p, hsa-miR-5583-5p, hsa-miR-7-5p, hsa-miR-4307, hsa-miR-4420, hsa-miR-548bb-3p,
hsa-miR-363-3p, hsa-miR-3613-5p, hsa-miR-548d-3p, hsa-miR-4455, hsa-miR-9-5p, hsa-miR-6778-5p, hsa-miR-196a-5p, hsa-miR-3936, hsa-miR-6853-5p, hsa-miR-1180-3p, hsa-miR-7151-3p, hsa-miR-7110-3p, hsa-miR-4443, hsa-miR-30d-5p, hsa-miR-4295, hsa-miR-1304-3p, hsa-miR-744-5p, hsa-miR-765, hsa-miR-7114-3p, hsa-miR-4668-3p, hsa-miR-4696, hsa-miR-5011-5p, hsa-miR-6789-3p, hsa-miR-548ae-3p, hsa-miR-3924,
hsa-miR-181b-5p, hsa-miR-4712-3p, hsa-miR-571, hsa-miR-1244, hsa-miR-6823-5p, hsa-miR-324-5p, hsa-miR-548am-3p, hsa-miR-18a-3p, hsa-miR-4297, hsa-miR-374b-5p, hsa-miR-144-3p, hsa-miR-760, hsa-miR-1185-1-3p, hsa-miR-6515-5p, hsa-miR-6890-5p, hsa-miR-153-3p, hsa-miR-454-3p, hsa-miR-96-5p, hsa-miR-6830-5p, hsa-miR-7111-5p, hsa-miR-4638-5p, hsa-miR-6731-5p, hsa-miR-6829-3p, hsa-miR-1255b-5p, hsa-miR-26b-5p,
hsa-miR-519a-3p, hsa-miR-3612, hsa-miR-192-3p, hsa-miR-154-3p, hsa-miR-34a-5p, hsa-miR-3127-3p, hsa-miR-6855-5p, hsa-miR-4668-5p, hsa-miR-134-3p, hsa-miR-367-3p, hsa-miR-3926, hsa-miR-484, hsa-miR-4691-5p, hsa-miR-3148, hsa-miR-3126-5p, hsa-miR-4695-3p, hsa-miR-4689, hsa-miR-6890-3p, hsa-miR-122-5p, hsa-let-7a-2-3p, hsa-miR-4524a-3p, hsa-miR-6792-3p, hsa-miR-4639-3p, hsa-miR-4644, hsa-miR-30c-1-3p,
hsa-miR-6763-5p, hsa-miR-6894-5p, hsa-miR-3157-3p, hsa-miR-6868-3p, hsa-miR-6512-3p, hsa-miR-4685-3p, hsa-miR-196b-5p, hsa-miR-6749-3p, hsa-miR-3605-5p, hsa-miR-6845-3p, hsa-miR-4654, hsa-miR-3149, hsa-miR-20a-5p, hsa-miR-3609, hsa-miR-675-3p, hsa-miR-6748-5p, hsa-miR-181b-2-3p, hsa-miR-3199, hsa-miR-494-3p, hsa-miR-6883-3p, hsa-miR-454-5p, hsa-miR-654-3p, hsa-miR-507, hsa-miR-1915-3p, hsa-miR-1306-5p,
hsa-miR-6840-3p, hsa-miR-6891-5p, hsa-miR-186-5p, hsa-miR-181a-5p, hsa-miR-4324, hsa-miR-664a-3p, hsa-miR-4271, hsa-miR-223-5p, hsa-miR-548at-5p, hsa-miR-15b-5p, hsa-miR-548c-3p, hsa-miR-181c-5p, hsa-miR-135b-3p, hsa-miR-6777-3p, hsa-miR-4708-3p, hsa-miR-298, hsa-miR-4770, hsa-miR-17-5p, hsa-miR-3671, hsa-miR-573, hsa-miR-550a-3p, hsa-miR-548ac, hsa-miR-7155-5p, hsa-miR-2276-3p, hsa-miR-6073,
hsa-miR-4433b-5p, hsa-miR-548x-3p, hsa-miR-450a-2-3p, hsa-miR-16-2-3p, hsa-miR-3135b, hsa-miR-4279, hsa-miR-487a-3p, hsa-miR-6764-5p, hsa-miR-24-3p, hsa-miR-8055, hsa-miR-3155b, hsa-miR-30a-5p, hsa-miR-142-5p, hsa-miR-5003-5p, hsa-miR-548s, hsa-miR-4743-3p, hsa-miR-6817-3p, hsa-miR-609, hsa-miR-1182, hsa-miR-6813-5p, hsa-miR-411-5p, hsa-miR-589-3p, hsa-miR-4666a-3p, hsa-miR-4648, hsa-miR-7843-5p,
hsa-miR-1307-3p
